# Primary somatosensory area, barrel field, layer 5

Organism: Mus musculus (genes given as human orthologs)
Source: Harmonizome dataset Allen Brain Atlas Adult Mouse Brain Tissue Gene Expression Profiles
Set type: tissue
Association: gene-tissue associations by differential expression of gene across tissues
Measurement: gene expression by in situ hybridization

High expression (632):
FAM8A1, GABRG2, DCBLD2, USP44, SCN1B, ATP2B2, ATP1A1, ABCD2, SLC25A53, CCNG1, NETO2, MICAL1, CCHCR1, SUSD3, AFAP1L1, LRP1, RORB, JDP2, GSC2, GPR20, ASB10, ACTR1B, BRSK2, DPP8, PPM1L,
SORCS1, CDPF1, YPEL3, PAMR1, CUX2, HR, ADAM33, GPR158, MYADML2, C11orf87, CACNB4, PLCXD2, ROM1, TXNDC15, FBXL3, PRKAG1, DENND5B, LASP1, NIBAN1, KCNH5, LOC101928220, SLC30A4, BRSK1, HS6ST3, KLHL20,
ADAMTS8, ADAM18, OVOS2P, QTMAN, GPR21, LY6E, PABPN1L, KCNT2, MYO9B, ACTR6, SPIRE1, GSTK1, LNX1, GPR160, MYH13, OR2B11, POLR1H, NDFIP2, ZFR2, RHOBTB2, ZP1, POLR3A, MFAP5, SMTNL1, PIP5K1C,
OR1I1, BMAL2, C7orf25, TET3, ECD, BRINP1, ARL8B, BHLHE40, VPS8, TMEM215, RIMS1, LRRC56, CACNA1S, LOC101928761, ZIC4, POLR3H, PAK5, UTS2R, RAD18, CDC26, WARS2, MAST3, CAV2, HERPUD1, ANXA11,
OR52H1, ARHGEF17, TIMM8B, VPS72, KCNH7, KCNAB3, WNT10A, OCRL, MTPN, CASP7, AKIRIN1, KATNAL1, CCR10, TVP23B, IMMP2L, PAX4, ZNF281, B3GNT3, MAPK10, HOXB3, IER5L, FOXRED2, INSIG2, RITA1, AKAP7,
ZAR1, FOXD2, PCLAF, NME6, LYSMD4, LENG9, DGLUCY, STEEP1, FAM3C, PPIF, BRD7, PDGFA, WDR33, CLDN17, GPCPD1, MMADHC, TMEM86A, LOC100129924, CREB3L4, SCN8A, RFTN2, WDR5, BORCS6, FGA, CIT,
STUB1, LAMP5, HECW2, ADAMTS9, DNASE2B, PPWD1, MUC20, FLT3LG, PLXND1, PTN, CHRND, ACVR1C, DPEP3, SKA1, NYAP2, EYA4, GPBAR1, PDC, WDR83, TNPO2, APBA2, ZNF830, GPA33, SAMD4B, SFTPA1,
TERB1, SAFB, PDCD10, NRAP, ASPSCR1, KCNRG, TRPM8, UNC13A, SUGCT, UCP1, UNC50, DSN1, GCC1, CCNT1, VRK1, LACTB, CATSPERZ, ISG20L2, TRPC4AP, HEBP2, FAM110D, SLC10A1, ZNF169, SAMD15, GIPR,
THAP11, LNPK, FOXN4, CDH26, CCNG2, PRPF39, RPAP3, ZC3H14, PIK3R5, PHF24, TAF11, CHMP6, BBIP1, HESX1, ADRA1D, NXPH2, ARC, ELL2, SLC9A4, ATG4C, COMMD4, MIMS2, PEX11G, IL17RA, FANCG,
FNDC10, CCDC90B, TBC1D20, ARFGAP3, EXTL3, LAMB3, STARD3, CRY2, DIAPH3, STX1A, KRT1, BMP1, GAS2L3, SOAT2, JAGN1, WASF2, DDX19A, GIMAP6, SLC6A19, URB1, TMEM256, ZNF236, TRIM45, GRK4, ZDHHC2,
HACL2, INS, CCAR2, RPS27A, SATB1, GAB2, GCA, CCDC9, RASL12, GAL3ST1, LTB, CDK5R2, GMPR2, USP10, KAT14, CLDN19, DUSP9, TRIO, BANP, AMBRA1, ZNF280B, UCHL5, MAT2B, SETD3, RSPH6A,
ROS1, MED10, CDC14B, HPSE, PRSS16, RHBDF1, GRPR, AP4S1, DUSP29, SPATA31F1, LMTK2, STRBP, H2BC7, SLC12A9, AKR1C3, GABRA1, SELENOW, LRRC66, SATB2, SLC30A7, ARHGEF25, HABP4, DLGAP3, CHMP7, EFHD2,
KALRN, NUDT14, WSB2, OTUD7B, NANOS2, DRP2, KDM7A, ACSS3, MYL1, STAMBP, CDH12, WDR45B, SLITRK5, SFMBT1, CRNKL1, EHHADH, SARS2, LRRC57, DCAF5, R3HDM1, IRX6, ANXA9, DNAJC14, ZBTB43, PTEN,
METTL13, SSX2IP, ADGRD1, CBX6, NCEH1, CNEP1R1, PDE8B, POLR3C, FGD2, SLC4A11, TBC1D13, GMEB1, FYRD1, RASL11B, TMEM132D, CDKL5, L3MBTL3, DNAJC21, SLC10A7, FSTL4, SYT12, DMRT2, IRF2BP1, GIMAP8, CCDC166,
LACC1, MBNL2, DNTTIP2, TDP1, TIMM17B, BAG5, ACTG2, KRT77, HOXA6, SERPINI2, CABLES1, MSRB1, SI, BLM, ARNT, PGK2, DHRS9, FERRY3, ASB12, PAK1, ATOH8, TANC2, PSRC1, BTBD8, HIF1AN,
LINGO1, IPO7, CLK3, SQOR, SNAP25, XKR9, TAF5L, TMEM247, IL12A, SSU72, NEIL2, TSPAN11, EME1, ROR1, RP9, CNTLN, RMND5A, PTK2, AOPEP, LARP4B, EXOC4, PADI3, CPA5, ZNF777, ENTPD5,
LLGL2, SLAMF6, GNL3, PROKR1, DAPK2, ARL13A, LPCAT3, TIMM44, TSEN34, IQGAP3, LRRC38, FGR, TTLL11, IFIT2, CLIP2, GTF3C4, MAP3K5, LRP12, IL23A, KNSTRN, SAMD7, LYAR, SORT1, THNSL2, ITGB3,
PRR3, DUT, TMEM45A, UTP25, SNCB, SIKE1, C1QTNF4, IFI35, MCUR1, B2M, CYRIB, ADSS2, PAIP1, DDX54, RSPO1, FOXO3, KCNK2, MTA1, MLIP, OSR1, CNPY4, GGT6, DPY19L1, ALDH3A2, MERTK,
ACYP1, PSMC3, SPC24, ZBED3, TMBIM4, SPATS2L, PRICKLE3, GASK1B, SPSB3, KLHDC1, XTBD1, UFL1, POLI, THBS4, GRAMD1B, CYP3A5, CEACAM19, PKDREJ, TIMM23, TBC1D30, HSD11B1, PIR, VPS33A, EFNA1, KCNK15,
CCDC33, EXT2, FADD, TMEM117, IL1RAPL2, ZNF697, ZNF710, CTNNA2, ADD2, RHBDL2, SPAG5, GRINA, PRADC1, KCNS2, NPEPL1, API5, C6orf141, VMP1, ATRIP, SNRNP27, NPNT, SELENOK, SUCLG2, KCNB1, MICAL3,
RNF146, POLL, SEPTIN1, SLC12A6, CLEC4F, CMKLR1, SNTG1, DTWD1, CNTN3, RGS4, SENP2, TPT1, WEE1, GRIN2A, F2RL1, EPOP, MIEF1, MYOG, HSF2, EMC4, CFP, STXBP5, PGAP3, DGKH, HMX2,
TTI2, TNFAIP6, MRPL30, POMK, ZYG11A, ZNF790, TMEM138, LRRN4CL, MRAS, RAB1A, CMTM2, PER1, CD34, CCDC81, MSTN, EXTL1, AMMECR1L, PCDHA5, ZW10, POLA2, CUZD1, GCAT, TMUB2, CCKBR, NAT2,
OPN1LW, MYO18A, AGMAT, ING2, NRN1, TMEM44, FBXO46, CCL21, GPKOW, CAMK1G, MRM3, ANGEL1, PPP1R37, CENPH, KCNQ3, HABP2, CEP15, CCDC22, TMEM42, ATF1, VIP, FRZB, BROX, DACT2, ATAD1,
ZNF239, FBXL16, CHCHD7, C1orf210, LARP1, CDK15, RAB6A, SGTB, KRT82, NPPC, SPHK2, TENT2, FBXO9, EID2, CZIB, LRP11, WASHC5, PRSS36, DPY30, MRPL38, TPPP2, RNF212, AHRR, CAMKK2, KLF9,
CEP20, HOXD13, TRIM37, SMG7, CTPS2, DNHD1, KCTD14, AIFM3, SCUBE1, FMO5, CIRBP, GAPDHS, SERP2, R3HDM2, PITPNM2, SLC41A2, FAAH, ZFP62, HDAC4, DMC1, HIRA, MAP7D1, GPR137C, EED, LRRC4C,
MDP1, RTN1, TBCCD1, FKBP2, COQ9, ANK3, ATG13

Low expression (810):
SNORC, TMUB1, CCDC106, ATF3, MICALL2, LHFPL3, ODAD4, AXIN1, CD200R1, SLC26A5, RELB, RASSF1, JARID2, OSTC, CDK1, S1PR2, MACROD1, SURF4, DECR1, GCH1, PDGFD, HTR2B, PPP2R2B, CLU, CDC42BPG,
CBX5, AQP4, C1QL2, PRMT2, HPSE2, CMTM8, ELOF1, MLC1, LETMD1, PRDM9, MMD2, CD247, REPS1, CRABP2, FHL1, SLAMF7, SMIM3, TAPBPL, SNX22, STYXL1, ADCY5, UBE2V1, NAA80, SYAP1, MAPK3,
AXL, PTTG1IP, PPP4C, MEIOB, ENTPD2, VANGL2, CD320, ECH1, FZD8, N4BP2, RPL12, PALB2, RCBTB2, CSNK1G2, UCK1, GLB1L3, CBLN3, UNG, FFAR4, TMEM80, AAMP, MAP3K20, FGFR1, GRK2, MS4A3,
LRRC8A, SPARC, MAGEB1, TIMP1, STAT3, FREY1, CACUL1, KPNA4, MTSS1, NKIRAS2, MASP2, SNTB1, FCGRT, BCS1L, S100PBP, KCNQ1, NTS, STX16, MUM1, UFC1, ST7, FADS1, ADH7, KRCC1, DMWD,
TMEM184B, GPC6, VAT1L, SLC5A2, AMIGO2, VIL1, CTSS, GALNT17, MYCBPAP, EML6, HOXB13, WBP4, TMPRSS6, EIF4A3, ADHFE1, CHAF1A, CFAP161, FABP12, UBALD1, HDGF, NHSL1, SBNO2, SLC8B1, FIGN, AKNA,
LRIG1, RASA1, UBE3A, USO1, CACNB2, ARMH3, PALM2AKAP2, MT-ND3, HLA-DQA1, NDN, SLC25A3, PLD2, SLC25A41, RASIP1, PELO, MEP1B, GPR37, ABCA12, MED8, SLC9A8, TCF7L1, GNAI3, JUN, TMEM106C, PKNOX1,
SYTL3, PKIA, FCGR2A, ARL9, S100A16, MORN2, ARRDC1, CDKN2C, TRIP4, NUP93, PPP2R5D, MTNAP1, MSS51, ARHGAP36, FSTL1, ITGA9, CHD7, LMOD2, COX4I2, PCBP3, CA13, SLC12A3, SUV39H2, RHEBL1, NHP2,
CMBL, ID4, TAS2R42, BET1, TSN, SERPINF1, BAMBI, CCDC171, PAPOLB, VASH2, USP9X, FRRS1, IP6K2, SLC7A6, H3C8, ANO6, TNIP3, DNMT3L, SMPD2, HIBCH, BTD, IMPG2, ASB6, LVRN, IL17RC,
SLC16A4, BAIAP3, CHAD, MIEF2, HTR2C, KMT2B, SREBF1, ELMO3, P2RY10, SLC25A22, GJA1, SLC4A9, CLRN3, DNAJC19, TYR, SHISAL1, CCDC47, CFD, MCPH1, MZT2A, HOOK3, TCL1A, TTC34, ZPR1, GNAI2,
HEPACAM2, BEX3, PRKN, PLAAT3, TTK, FRG1, SRPRA, ITGB3BP, GFUS, MARCHF8, EFEMP2, MOGAT2, SOD3, TAF9B, PGF, POLR2B, GABARAP, MBD4, SLC5A3, KRTDAP, RAB13, SON, KCTD4, NT5C3A, TSR2,
CEP63, JUNB, STEAP3, ANKRD10, ZFR, CBX3, ERLIN1, DPPA4, ART4, CEP112, DPYSL5, SLC34A1, ACSM4, TREX1, GPR171, ZNF24, PAK2, ZCCHC12, CD81, PDS5B, SLC39A12, ADGRE5, RTL8C, HLTF, D2HGDH,
BLOC1S4, GCLC, CLDND2, CACNG5, DKK1, TMBIM1, TMEM176A, TJP3, GEMIN4, TRAPPC5, BLCAP, GABRP, SLC35B2, CD200, ERP29, CMTM4, LHX5, NEDD9, DYRK1A, SPAG1, WBP1, PUF60, NAB2, AHCYL2, LY6G6D,
KCNE3, NUDT11, TKTL1, NACA, AGPAT4, NDRG2, BLTP2, OR13G1, ARMCX6, HAUS4, IQCF5, RNASET2, FIBP, CAMK2D, RNF216, ZBTB5, GPR139, SMS, PCSK6, PIGT, DGAT1, MIMS1, IGFBP3, EXOSC3, ZCRB1,
FLT1, EIF3K, PRSS58, FASTKD3, TNFRSF21, GORASP2, DPYSL3, MRPL32, NECAB2, CDKL4, DNAJB12, NHERF2, MYLK, SLA, FAM89B, ELMO1, GNG11, TAF15, HGH1, DPH2, SPINT2, PLXNB2, LSM3, INTS8, PCYT2,
EZH1, SNRPA1, SGPP1, LIMK2, AARSD1, CST3, CAPN9, FBXW10, SNX20, COL6A2, PIK3IP1, NCAPG2, DNAJC11, GPX2, MIA2, OR6S1, CLN3, ARL6, CACNA1C, ADAMTS2, ZNG1A, CD8B, GPN3, ASPN, CDKN1A,
GP1BA, HADH, SLC44A4, LMAN2L, FRS2, PHPT1, GET1, AGFG2, LYPD1, PLP2, MMP3, KLK3, POLR2M, ASPM, PCDH17, SLC6A4, CMKLR2, CDK20, MOB3B, CDC73, MYL12B, RBM47, CTNNAL1, AK8, WBP2NL,
INKA1, COPG2, PCBD1, TRIM56, RBP3, ZBTB49, PRDM14, WSB1, OAS1, TROAP, SELL, CRLF2, ACTL9, CSRP2, CFAP418, CDH23, CHIA, ACTN2, SLC16A3, GLI2, HDAC11, NNAT, PADI2, SFR1, PLEKHB2,
STX2, RIC8B, PRRG4, RUBCNL, C19orf53, KIAA1328, SPESP1, CTRL, TSHB, CDC42EP5, TASP1, CD300A, MGP, SCAMP1, VPS26B, KCNE4, SMG9, VPS4B, OR10V1, KRT81, DHCR7, SLC22A8, LCN9, SDC4, CCDC78,
KCNJ16, NEURL3, DCLRE1B, TM9SF4, OGFOD3, FAM76B, PIK3R3, PGRMC1, NXNL2, LANCL1, LRP1B, HS6ST2, TAS2R40, PAIP2B, EIF3F, PCDHB16, SERPINH1, MOK, YOD1, CCL24, ODF2L, G3BP1, PLSCR4, HMGCLL1, GRM1,
UBE2L3, TEX261, FKBP9, CCDC127, NLRC5, EXOC3L2, METTL21A, UPK3BL1, CCT4, FCHSD2, AGTRAP, HIGD1A, RPN2, IRGM, VWCE, AFF4, NDNF, DCAF10, KLHL34, WDR6, TNFRSF12A, MRPL1, ANXA2, CLDN10, MLF1,
HOPX, C20orf141, ISOC1, SLCO3A1, GFRA1, TCTA, CUL4B, PTPRC, STAB1, KCND3, SMU1, SOX15, AIDA, ALKBH4, RRAGA, TNFSF14, TLE2, ITIH5, AHCY, KRT5, ZNF263, PIEZO2, SCAND1, PGM1, ZFYVE21,
MTHFD2, FBXO5, CKAP2L, ARL6IP1, MROH7, COL13A1, RAB22A, CARHSP1, HAP1, STAT1, RBM27, RBBP5, TXNIP, WDR31, RC3H1, CD96, NBR1, LONP2, BBS5, KCNJ8, BCLAF3, SLC51A, PEA15, RPS24, DNAAF9,
NCAM1, ZNF217, NUDT21, BEND3, TNNI3K, DCN, CD248, ELOVL3, MYOC, SLC13A3, MAVS, GFAP, NOC2L, RAD54B, TMEM225, INVS, CD164, TDRD1, CTNNB1, TOR1B, FITM1, VIM, TLE5, P2RX3, ARL14EP,
MARCKSL1, TTLL12, FDPS, TMEM209, HADHA, DNASE2, PIAS2, ZNF276, TPPP3, NRSN2, STBD1, CBLIF, WDFY1, RFTN1, TMEM218, SEBOX, FUT7, TMEM176B, PRSS41, KCTD19, LINGO4, TULP4, NRP2, BICRA, ACOT8,
VWA5A, DLX2, GNGT1, REXO2, EVA1A, FOXP4, ADORA3, GABRG1, ISYNA1, SAMHD1, GNG3, CELA1, NIPSNAP2, CELF4, PHOSPHO2, MGMT, PRKAR1A, STARD4, ABHD4, CDH24, POFUT2, MYF5, HEMGN, TAF4, LY6G6C,
ALDH1L1, C5AR2, CALB2, LDLR, TMX1, CFAP263, CDC16, ENAH, WNT1, CARD19, IL13RA1, APOOL, EIF5, POU4F1, PRSS27, MC4R, ZNF358, TOMM70, C5orf46, OR1J1, SYNE2, MOSMO, JUP, SNX4, GPR108,
MEGF11, CYP2C9, PENK, HOXA10, TSPO, LPAR6, FBXO17, NRG4, WDR86, CYB561D2, ATP1A2, OR2AG1, RPS17, SCG2, SLC25A12, SLC2A5, VWA3A, ZSWIM9, PTGDR2, RPL10, CSK, CNIH2, RARRES2, PI4K2B, ADCYAP1R1,
PDGFRL, CHRM5, GADD45G, CHST2, ATOH1, FSIP2, ZFPM2, FASN, MXRA8, FAM221B, SSC4D, NR4A2, IL17D, GNB2, SLC18A1, CCDC177, PGLYRP1, CETN1, MED28, SRP72, KRT13, NOTCH3, TFPI, PRCC, QKI,
KCTD5, KCNH8, TUBE1, EPHX1, CYP2J2, GK2, SCN10A, DLL1, COL11A2, ATP5PF, SFPQ, SLC33A1, ANKRD33, TMPRSS11A, SCRN2, TARS1, CISD1, RRM2B, ATN1, MAP7D3, EARS2, MKI67, ACTBL2, ADCY7, HNRNPD,
SDCBP2, RAN, FADS2, PRNP, KCNC4, BSG, MEFV, ARL10, SKIDA1, KCNK13, SERPING1, SC5D, ORAI1, MSI1, LGALS3BP, AKR1D1, SIX1, MMACHC, CCKAR, RGS16, GPR45, GUCA2A, SLC17A2, RPS16, SLC27A4,
FNDC7, NPHP3, PPEF1, CITED1, MYRF, RIT2, GLUL, CHID1, RTTN, DNMT3B, DNMT1, GTF2E1, TPO, HCRTR1, SPMAP2L, TINAGL1, PAPSS1, PDLIM2, GNG7, SNTA1, KIF5B, WNT8B, MC3R, TSSK1B, FBXO24,
WDR1, PSMD1, CDKN2B, PRKAG3, IL7, ANAPC11, SCARB1, ADAMTS16, PPIH, RPL35A, RBM4, RAX, DIPK1C, MAPK15, KERA, PABPC4, FXYD6, EBPL, BTC, ABHD5, PLEKHA1, SYT10, RNF13, SLC22A12, DPP6,
ALS2CL, SASS6, MAPKBP1, CFH, GSTP1, NFE2L2, ME1, BCL6, SHKBP1, GLRA2
